Organism: Homo sapiens
Source: SynGO

Annotated genes (6):
- CLTC (clathrin heavy chain): PMID 23785143 (intacttissue, em, hires, antibody)
- DNM1L (dynamin 1L): PMID 23792689 (cultneuron, em, antibody)
- PIP5K1C (phosphatidylinositol-4-phosphate 5-kinase type 1 gamma): PMID 11604140 (intacttissue, em, wffluo, antibody)
- CLTA (clathrin light chain A): PMID 1325974 (intacttissue, wb, generic, none)
- CLTB (clathrin light chain B): PMID 1325974 (intacttissue, cellfree, wb, generic, antibody)
- DNM1 (dynamin 1): PMID 7877693 (intacttissue, cellfree, em, wffluo, antibody); PMID 23785143 (intacttissue, em, confocal, antibody)

Synaptic term: presynaptic endocytic zone membrane
GO term: GO:0098835
